endosomal lumen acidification
Gallus gallus, Gene Ontology annotations

Any process that reduces the pH of the endosomal lumen, corresponding to an increase in hydrogen ion concentration.

Identifier: GO:0048388
Parent terms: is a intracellular pH reduction; part of endosome organization
Aspect: biological process
Evidence codes: IEA electronic annotation

Genes annotated directly (1):
- TMEM9 (transmembrane protein 9): involved in, IEA
